# parietal foramina 2

Organism: Homo sapiens
Source: GenCC gene-disease validity submissions

Genes (1):
- ALX4 (ALX homeobox 4): moderate (autosomal dominant, Ambry Genetics); strong (autosomal dominant, Labcorp Genetics (formerly Invitae)) PMID:11106354 PMID:11137991; definitive (autosomal dominant, G2P); strong (autosomal dominant, PanelApp Australia)

Identifier: MONDO:0012309
